aldehyde metabolic process
Mus musculus, Gene Ontology annotations

The chemical reactions and pathways involving aldehydes, any organic compound with the formula R-CH=O, as carried out by individual cells.

Identifier: GO:0006081
Synonyms: aldehyde metabolism; alkanal metabolic process; alkanal metabolism
Parent terms: is a metabolic process
Child terms with annotated genes: acetaldehyde metabolic process (1); methylglyoxal metabolic process (8); glyceraldehyde-3-phosphate metabolic process (17); aldosterone metabolic process (5); retinal metabolic process (16); pyridoxal 5'-phosphate metabolic process (4); aldehyde biosynthetic process (19); aldehyde catabolic process (21); formaldehyde metabolic process (5); hexadecanal metabolic process (1); glyoxylate metabolic process (5); glyoxal metabolic process (1)
Aspect: biological process
Evidence codes: IBA biological aspect of ancestor; IC inferred by curator; IDA direct assay; IEA electronic annotation; IMP mutant phenotype; ISO sequence orthology; ISS sequence or structural similarity

Genes annotated directly (9):
- Aldh9a1 (aldehyde dehydrogenase 9, subfamily A1): involved in, ISS; IEA; ISO
- Aldh3a2 (aldehyde dehydrogenase family 3, subfamily A2): acts upstream of or within, IC PMID:25286108 | involved in, IEA; IBA; ISO
- Aldh3b1 (aldehyde dehydrogenase 3 family, member B1): acts upstream of or within, IC PMID:25286108 | involved in, IEA; IBA
- Aldh1a3 (aldehyde dehydrogenase family 1, subfamily A3): involved in, IEA
- Aldh3b2 (aldehyde dehydrogenase 3 family, member B2): acts upstream of or within, IC PMID:25286108 | involved in, IEA; IBA
- Adh4 (alcohol dehydrogenase 4 (class II), pi polypeptide): acts upstream of or within, IDA PMID:10514444 | involved in, IEA; ISO
- Fabp1 (fatty acid binding protein 1, liver): acts upstream of or within, IMP (part of response to alcohol; occurs in liver) PMID:23359610
- Aldh3a1 (aldehyde dehydrogenase family 3, subfamily A1): acts upstream of or within, IC PMID:25286108 | involved in, IEA; ISS; IBA; ISO
- Aldh3b3 (aldehyde dehydrogenase 3 family, member B3): acts upstream of or within, IC PMID:25286108 | involved in, IEA; IBA

Further genes annotated to more specific terms (61):
Abca4 Adh5 Agxt Agxt2 Akr1a1 Akr1b10 Akr1b8 Aldh1a1 Aldh1a2 Aldh1a7 Aldh1b1 Aldh2 Aldh8a1 Aldoa Alpl Bco1 Bco2 Cacna1h Cyp11b1 Cyp11b2 Cyp1b1 Dhrs4 Ednrb Eno1 Esd
Gapdh Gatd1 Glo1 Gpd1 Grhpr Hagh Haghl Hoga1 Kdm3a Mdh1 Mdh2 Mgat4a Park7 Pck1 Pcx Pdxk Pdxp Pgam1 Pgk1 Pnkd Pnpo Rbp4 Rdh10 Rdh11 Rdh13
Rpe Rpe65 Rpia Scnn1b Sdr16c5 Shpk Slc25a10 Taldo1 Tkt Tktl2 Tpi1
